Organism: Caenorhabditis elegans
Source: WormEnrichr library Coexpression Predicted GO Biological Process 2018
Set type: genes predicted for the term from their co-expression with genes already linked to it

Genes (188):
afd-1, ain-2, alg-2, ama-1, ani-1, apc-1, apc-17, apr-1, arid-1, asd-1, aspm-1, atg-9, athp-2, atm-1, bet-1, bmk-1, cam-1, capg-1, cbp-1, ccar-1, ccr-4, cdc-25.2, cdh-4, cdl-1, ced-9,
ceh-44, chd-3, cht-1, cls-3, cmtr-1, cnt-2, coh-1, cpsf-1, cpt-1, crb-1, csk-1, ctr-9, cya-1, cyk-4, daf-1, dcap-2, dcr-1, ddx-17, dnc-1, dog-1, dpy-22, dpy-26, dpy-27, dpy-28, dsh-2,
ebax-1, efn-4, egl-27, elks-1, emb-5, epg-7, evl-14, fcd-2, gck-4, gcn-2, gei-4, gex-2, gon-4, hcp-1, hcp-6, hecd-1, him-1, hmp-1, hmp-2, hmr-1, hrpa-1, hsr-9, icp-1, isw-1, jmjd-2,
kle-2, lat-1, let-363, let-418, let-502, let-526, let-711, let-765, lex-1, lin-12, lin-13, lin-15B, lin-35, lin-36, lin-38, lin-66, lsy-12, mab-20, magi-1, mcd-1, mcm-7, mel-11, mel-28, mep-1, mes-3,
mrck-1, mtm-3, mys-2, nfi-1, nono-1, npp-10, npp-21, npp-3, npp-6, npp-8, nrde-3, nsy-1, nurf-1, pbrm-1, pfs-2, phf-10, pig-1, pkn-1, plx-1, pola-1, pole-1, pop-1, pqe-1, pqn-80, prp-8,
rbr-2, rga-4, rgr-1, rha-1, rme-6, sam-10, sax-2, sax-3, scc-1, scc-2, scc-3, sdc-1, sdc-3, set-16, set-2, set-26, sfa-1, sftb-1, sin-3, sma-1, smc-4, smgl-2, smk-1, snrp-200, soap-1,
sop-2, spat-3, spc-1, spdl-1, spr-4, spr-5, spt-5, src-1, srgp-1, ssl-1, sup-26, sur-2, swsn-1, taf-1, taf-2, tam-1, tba-1, teg-4, ten-1, tim-1, tlk-1, tol-1, top-2, tra-2, trr-1,
ubr-5, ulp-2, unc-34, unc-40, unc-71, unc-84, vab-1, vps-15, vps-50, wnk-1, xpo-1, zen-4, zyg-9

Set: regulation of gene expression, epigenetic (GO:0040029)
